PMC5364060-NIHMS808256-supplement-supp table1.xlsx-LG1 Pathways Down - Genes-Xenobiotic Metabolism
Homo sapiens, Enrichr library Rummagene signatures

Study: PMC5364060
Set type: gene sets mined from supplementary tables of open-access papers
Resource: https://rummagene.com/

Labelled down (56):
ABCC2, ACP2, ACSM1, ADH1A, ADH1B, ADH1C, AHCY, ARG2, ATP2A2, BLVRB, CASP6, CD36, CNDP2, CROT, CRP, CYP2E1, DDAH2, DHRS7, ELOVL5, EPHX1, FAH, FBLN1, G6PC1, GCH1, GNMT,
GSR, GSS, GSTO1, HACL1, HES6, HMOX1, IGF1, IL1R1, ITIH1, JUP, MT1X, MT2A, MTHFD1, NDRG2, NMT1, NPC1, PC, PDLIM5, PGD, PGRMC1, PINK1, PTGES, RETSAT, SAR1B, SERTAD1,
SHMT2, SLC1A5, SLC6A6, TMEM97, TNFRSF1A, UGDH
